Organism: Homo sapiens
Source: Enrichr library Jensen COMPARTMENTS
Set type: proteins located in a subcellular compartment
Resource: http://compartments.jensenlab.org/

Genes (574):
18S, 5S, A4GALT, AANAT, AARS1, AASDHPPT, ACAA1, ACAA2, ACACA, ACACB, ACKR5, ACP4, ACSL1, ACSS2, ADAR, ADAT2, ADAT3, ADCY10, ADH1A, ADH1B, ADH4, ADIRF, ADK, ADSL, AGA,
AGL, AGPAT5, AIP, AK1, AK4, AK8, ALAD, ALB, ALDH1A1, ALDH1A3, ALDH3B2, ALDOA, ALDOB, ALDOC, ALLC, ANG, ANGPTL6, AOX1, AP1AR, APEH, APEX1, ARG2, ARHGEF1, ARHGEF4, ARPP21,
ASCC3, ASMT, ASZ1, ATOH7, ATP11A, ATP12A, ATP1B3, ATP4A, ATP5F1E, ATP5IF1, ATP5PF, ATP5PO, BAG6, BARX1, BATF, BCKDHA, BCL2A1, BCL2L10, BFSP2, BGLAP, BMPR2, BRI3, BTF3, CA1, CA2,
CA3, CA4, CA5A, CA6, CA7, CACNA1A, CACNB3, CACNB4, CALM1, CALM2, CALM3, CARS1, CASZ1, CAT, CAVIN2, CCL1, CCL13, CCN6, CCR10, CCS, CD44, CD48, CDC5L, CDIP1, CDSN,
CELF3, CEMP1, CHCHD7, CLPB, CLPP, CLPS, CNOT8, COMMD3, COQ9, COX18, CPN1, CPOX, CPT1A, CR1, CRAT, CRPPA, CRYZ, CSN2, CSNK1G3, CSNK2A1, CSRNP1, CSRNP2, CTDSPL, CTPS1, CYC1,
CYCS, CYP1A2, CYP24A1, CYP26A1, DAG1, DDX21, DECR1, DEGS1, DELEC1, DET1, DHX9, DLD, DNAJC28, DNLZ, DNPH1, DOCK11, DOCK6, DUSP13B, EARS2, EEF1A1, EEF2, EFS, EIF5B, ELAC2, ELP6,
ENO3, ENPP6, EPCAM, EPHA2, EPM2A, EPX, EXOSC1, EXT1, F2, F9, FAAH, FADS2, FANCD2, FBP1, FBP2, FDFT1, FDPS, FDX1, FDX2, FDXR, FECH, FEN1, FES, FKBP2, FN3KRP,
FPGT-TNNI3K, FSD1, FSD2, FURIN, FUS, GALK1, GANC, GAPDH, GAPDHS, GCA, GCLC, GDPGP1, GFRA1, GGCT, GGPS1, GGT5, GH1, GLI3, GLRX, GLRX5, GLS, GLS2, GLUL, GLYCTK, GMPPB,
GOLPH3, GOT1, GOT2, GPAT3, GPAT4, GPI, GPR139, GPR152, GPX2, GPX3, GPX5, GPX6, GPX7, GREM2, GRPEL1, GSR, GSTO1, GSTO2, GSX1, GSX2, GTPBP4, GUF1, GUSB, GZMK, GZMM,
HCFC1, HIP1, HMBS, HMOX2, HOXD12, HPGDS, HPSE, HSP90AA1, HSPA14, HSPA4, HSPA6, HSPB8, HSPD1, HSPE1, HTRA1, I6L893, IARS1, IDH1, IDH2, IFNA17, IFNA5, IL19, INS, INSM1, IQUB,
IRGC, ISYNA1, ITGA2, ITLN1, KANTR, KAT6B, KDELR1, KLHL27, KRT23, KRT75, KRTAP1-1, LAP3, LARS1, LARS2, LMOD1, LMX1B, LOX, LPO, LRBA, LSM4, LYPD4, LYZL6, MACF1, MATK, MC4R,
MDH1, ME1, ME2, ME3, MGAM, MOXD1, MPG, MRPS9, MRRF, MSRA, MSRB1, MSRB2, MT-ATP6, MT-CO1, MT-CO2, MT-CO3, MT-CYB, MT-ND1, MT-ND2, MT-ND3, MT-ND4, MT-ND5, MT-TA, MT-TC, MT-TD,
MT-TE, MT-TF, MT-TG, MT-TH, MT-TI, MT-TK, MT-TL1, MT-TM, MT-TN, MT-TQ, MT-TR, MT-TT, MT-TV, MT-TW, MT-TY, MTERF1, MTERF4, MTFMT, MYMK, NAA15, NAA38, NAB1, NADK, NADK2, NAGK,
NANOG, NAT8, NCOR2, NDUFA1, NECTIN3, NEGR1, NEO1, NETO2, NFU1, NFYC, NIFK, NIT2, NOA1, NOC2L, NOTCH1, NPFF, NPR1, NT5DC3, NT5M, NTSR1, NUCB1, NUS1, OC90, OLAH, OMA1,
OPN1SW, OPRM1, OXA1L, PAH, PAPSS1, PAPSS2, PARS2, PCAT1, PCBD1, PDF, PES1, PFKL, PGC, PGD, PGM2, PGP, PGPEP1, PHOSPHO2, PIGN, PITRM1, PKLR, PKN3, PLPP1, PLPP2, PMVK,
PNLIP, PNMA1, PNMA6B, PNPO, PNPT1, POLI, POLR2B, POLR3E, POU5F1, PPA1, PPIH, PPOX, PPP1R8, PRB1, PRDM10, PRDX2, PRDX5, PRH1, PRH2, PRNA, PRODH, PROM1, PRORP, PSEN1, PSENEN,
PSG1, PSG2, PTCHD3, PTPRN, PTTG1IP, PYCR1, PYCR2, PYGB, PYGL, PYGM, QARS, R3HCC1L, RAD1, RAD21, RAD51, RAPGEF5, RASD2, RBKS, RDH11, RETSAT, REXO1L1P, RFK, RFLNA, RFX6, RGL3,
RHBDL1, RIBC2, RNH1, RPE, RPIA, RPL12, RPL14, RPL19, RPL21, RPL22, RPL23, RPL23A, RPL27, RPL3, RPL32, RPL35, RPL36, RPL5, RPL6, RPL7, RPL8, RPS11, RPS12, RPS14, RPS15,
RPS16, RPS18, RPS19, RPS2, RPS20, RPS3, RPS7, RPS8, RRS1, SAMHD1, SAMM50, SARS1, SCARNA28, SCD, SCGB1D4, SCX, SERPINA4, SERPINB3, SERPINB5, SERPINB6, SHMT1, SHMT2, SLBP, SLC12A2, SLC22A5,
SLC25A1, SLC25A16, SLC25A3, SLC25A42, SLC25A5, SLC27A1, SLC38A5, SLC4A4, SLC4A8, SLC6A8, SLK, SMOC1, SNAI2, SNORA22, SNORA66, SNORA80E, SNORD105, SNORD78, SNRK, SNRNP40, SNRPA, SNRPB, SOD1, SP100, SPAG1,
SPATS1, SPEG, SPEN, SPMAP2, SPOCK1, SPX, SRI, SRM, SRP54, SRR, SRSF10, ST6GALNAC1, STAB2, STH, STIP1, SUCO, SULT4A1, TAB1, TALDO1, TARS1, TARS2, TAX1BP3, TBC1D1, TBX22, TCP1,
TGFBI, TGM1, TGM2, TGM3, TGM4, TKT, TMEM63C, TOMM20, TOP1, TP53, TPI1, TPO, TRDMT1, TRIT1, TRNT1, TRS-AGA2, TRS-GCT4, TRV-CAC1, TSFM, TSHZ1, TSPO, TST, TTPA, TUFM, TXK,
TXN, TYRP1, UGP2, UNC5CL, UNK, UQCRFS1, UROD, USP21, VARS2, VDAC1, VKORC1, WDFY2, WDTC1, WNT10A, XDH, XK, YJU2B, YME1L1, ZBTB22, ZCCHC17, ZFHX4, ZMYM2, ZNF346, ZNF69

Gene set: Chloroplast
